Transcription factor: ZBTB7B (zinc finger and BTB domain containing 7B)
Species: Homo sapiens
Database: ChEA3 tissue library, colon
Content: genes co-expressed with the factor in samples of this tissue

Co-expressed genes (300):
TJP3, PRR15, ARHGAP27, PLEKHG6, GUCD1, VDR, INAVA, PRR5L, ARHGEF18, MYO15B, VILL, SMPD3, PLA2G4F, AOC1, PACSIN2, SACK1E, MISP, PTK6, TMEM164, RAPGEFL1, TPRN, TTC22, CLDN3, ZFYVE28, HSD11B2,
BICDL2, OSBPL7, MIGA2, ZFYVE27, GNA11, SLC67A1, PLEKHA7, DNM2, MYO7B, LDHD, GRAMD4, WWP2, KLC4, AMN, ANXA11, MVP, CC2D1A, RPS6KA1, DGKQ, EEIG1, VIPR1, CAPN5, LLGL2, FXYD3, MYH14,
TST, SCAP, IL17RE, INPP5J, EPHA10, GAK, MGAT4B, MAPK13, SCNN1A, PIGZ, SHROOM1, ATG4D, GPT, TMEM54, NR1I2, INF2, ESRRA, ACADS, PWWP2B, IGSF9, PLCD1, NHSL3, MMP15, TRPM4, MMP28,
CDKN2B, CLCN2, TTC38, ANKRD9, PLCD3, PGAP3, HECTD3, TOM1, CES3, TMEM184A, RILP, MAPK3, IHH, SIPA1L3, MPST, GBA2, MINDY1, CGN, PHYKPL, CDC42BPG, PTPRH, RIPK3, CACFD1, ARHGEF5, HNF4A,
TMEM37, MTMR11, EPS8L2, DAB2IP, FBXW5, CNNM4, MINK1, ZZEF1, TFCP2L1, PAQR8, SOWAHB, EPS8L3, GPRIN2, DGCR2, CEBPA, ST14, NGEF, NHERF1, SGK2, CLDN7, PCDH1, SLC44A4, HDHD3, DGAT1, NR2F6,
DQX1, CDC50B, CA12, SOWAHA, SLC39A5, SLC6A7, ARRDC1, AKR7A3, PADI2, SLC9A1, PNPLA2, RETSAT, TMEM82, CAMSAP3, ARSA, PPP1R14D, BAIAP2L2, GRTP1, ARHGEF16, ZER1, APOBR, B4GALNT3, ABCC3, CAPN15, SLC8B1,
PLEKHJ1, TMPRSS2, SLC22A23, PDE9A, CDHR5, MGLL, HPS1, ALAD, BDH1, MAST2, ULK3, NOXA1, SPINT1, RBM47, FZD5, B3GALT4, SERINC2, B3GNT3, KCNK5, CRAT, MOGAT2, STAP2, SCNN1B, LGALS4, CDX1,
GIPC1, USH1C, EPHX2, ARHGEF10L, SH2B1, CPTP, C2CD2L, ELF3, SEMA4G, DOK4, BEST4, PLEKHA6, SIRT6, STAT6, PPP1R16A, GPA33, PFKL, ACSS2, TMEM45B, ROGDI, ZBTB7A, ABHD17C, PITPNM3, AHCYL2, RASSF7,
TMC4, PRKCD, RFLNA, FHIP1B, CLDN23, CHP2, SRC, CHAD, ETHE1, AIFM3, AKAP19, ACAA1, LRP10, RAB40C, RNPEPL1, BRPF3, TNIP1, CYP4F12, RNPEP, TDP2, RORC, GALNT12, ASL, GDPD3, COXFA4L3,
KIF13B, NR1H2, CMBL, RER1, CTDSP1, PTK2B, CHMP4B, PITPNM1, BTNL8, CNPPD1, CRYL1, PRSS8, CLIC5, SLC22A5, C6orf136, ERBB2, SEPHS2, ATP2A3, CANT1, DECR1, ERBB3, ITPKA, STYK1, TNFRSF14, TBC1D22A,
C1orf21, SLC35D2, ADCY6, TMEM253, ACO2, CDC42EP5, PKIB, MYO1D, EXD3, SPHK2, SRI, TRIM14, ESPN, HHLA2, MYO1A, IMPA2, LGALS9C, SLC35C1, SULT1A1, PCK2, TMEM150B, FCSK, TMEM127, ACVR1B, SLC6A9,
CORO1B, MARVELD3, MAOA, APPL2, PPP1R1B, CKMT1B, MLX, DHRS11, ACADVL, VSIG2, PGM1, DENND1C, ESRP2, NEURL1B, OAF, PSKH1, KHNYN, TPCN1, ANO10, TMEM94, CASP7, EFHD2, NEU4, SLC37A1, NHERF4
